Organism: Danio rerio
Source: Gene Ontology annotations
Aspect: molecular function
Evidence codes: IBA biological aspect of ancestor; IEA electronic annotation; ISS sequence or structural similarity

Genes annotated directly (1):
- plaat1 (phospholipase A and acyltransferase 1): enables, IEA; ISS; IBA

Genes annotated directly: enables, IBA (6):
pla2g4c, pnpla8, rarres3, plaat1l.1, si:ch73-55i23.1, plaat1l.2

Genes annotated directly: enables, IEA (7):
- plb1 (phospholipase B1)
- proca1 (protein interacting with cyclin A1)
- pla2g3 (phospholipase A2 group III)
- pla2g4f.2 (phospholipase A2, group IVF, tandem duplicate 2)
- pla2g12b (phospholipase A2, group XIIB)
- pla2g6 (phospholipase A2, group VI (cytosolic, calcium-independent))
- pla2g4f.1 (phospholipase A2, group IVF, tandem duplicate 1)

Genes annotated directly: enables, IEA; IBA (4):
pla2g1b, pla2g4aa, pla2g4ab, si:dkey-177p2.18

GO term: A2-type glycerophospholipase activity
A glycerophospholipase activity that cleaves the fatty acid attached to the sn-2 position of the glycerol group of a glycerophospholipid. Substrates include phosphatidylcholine, phosphatidylethanolamine, choline plasmalogen and phosphatides.
Identifier: GO:0004623
Synonyms: phospholipase A2 activity
Parent terms: is a glycerophospholipase activity; is a carboxylic ester hydrolase activity
